Organism: Homo sapiens
Source: ChEA3 tissue library, fibroblast
Content: genes co-expressed with the factor in samples of this tissue

Co-expressed genes (300):
RP11-622A1.1 RP11-265B8.5 ANKFY1 RP1-253B10.1 GABRA6 KARS1P1 MRPL35P3 ANKS6 PDC ZNF12 RP11-737O24.3 RP11-19G24.2 LRRC37A16P BRD7 ZNF552 RP11-386I23.1 RP3-352A20.1 TTC4 B4GALT6 CPEB3 CTD-2545M3.6 KRAS SNRPBP1 CCNE1 RASGRP1
ENDOU RPS24P12 ZNF510 RPL23P10 ASS1P5 RP11-404P21.9 B3GALNT2 EBNA1BP2 HTR7P1 EIF4ENIF1 RPS23P6 SARM1 SLC7A5P1 TJAP1 PUM3 DUXA PRELID3BP8 NHSL2 PTGES3L-AARSD1 PERM1 RPS18P9 AC005189.6 ANKK1 CSTF2 CHKB
FGGY RP11-536C10.1 API5 EXOG HMGN1P26 ANKRD16 RPL36AP53 XPNPEP3 PAIP1 DEPDC5 OTUD1 R3HDM4 ADO RP11-231C14.4 KRIT1 DHDDS RP11-234A1.1 DCBLD1 RP11-19N8.2 CIBAR1 MTND5P13 LETM2 CTC-571O20.1 PRKAB2 LRRC37A13P
SENP6 SMC1B AARSD1 RP11-462B18.1 MRPS28 DBNDD2 RP11-927P21.5 ALX3 RP11-403I13.4 CYTH1 RP11-37J13.1 NR2F6 AC068724.1 LINC00265-2P ILRUN COG7 DAZAP2 SRPK2 USP42 KLHL36 MTMR9LP CTD-2349B8.1 AC141586.5 POLR3H CLASP2
SETD2 DDHD1 UBBP2 ATP2C1 AC093106.4 MTCO1P45 ANKRD9 DCP1A FAM91A1 TBC1D23 MIGA1 MTERF3 LRRC37A6P ADAT1 AL132640.1 CTD-2515H24.1 MZF1 SLC25A12 ZFAND2A POGLUT1 RIOX1 AC079150.2 FAAHP1 PCNA CEP83
TMEM17 WDR45BP1 NLK PRKCE ZNF792 KCNAB1 NPM1P47 AC007326.1 AP000687.1 CASQ2 AL353662.1 ZKSCAN4 RP11-6L6.2 ZNF780B ZMIZ1 PMP2 ADAM9 LMAN2L COX4I1P2 ANKRA2 CYP2W1 RP11-261C10.7 COX4I1 PALS1 SLAIN2
RP11-397G5.2 OGFOD1 PHC3 SACK1E PRRC2C BTNL8 ITIH1 RP11-395C3.1 CRYBB2 CCNYL2 EFNB2 TPRG1 AC024060.1 RP11-10F11.4 INSL3 SLC17A9 RP11-81A1.3 EVI5 LRRC58 CEP290 ETFRF1 C8orf58 PAEP PMM2 IGHVII-23-1
NAP1L5 RPS20P10 ADAMTS4 AC244489.1 TP53 AC138645.2 RP11-331F4.4 ELK3 FARSB ZNF75D AC016549.1 THUMPD3 ARIH1 SLC24A1 PRCC POLR1E AJUBA RP11-56B16.2 CTSW WBP4 POLG AUH EEF1E1 RPL21P43 RBMX2P3
IQCE RP11-529F4.1 ADCK2 RMI2 DHX38 G6PC2 NPIPA8 HERC4 MEMO1 DYNC1LI1 RP1-274L7.4 CNTF AC010980.2 METTL23 POLR3A HACL1 CSNK1A1P1 AK3P3 SCAPER OR8S1 RP11-506B6.7 NPHP3-ACAD11 TWF1 BLACE CHD2
ASCL1 TRIM46 GCNT4 RPL5P17 VSTM1 VPS45 UBAC1 DGKQ EPS15P1 RP11-109N23.6 RP11-309L24.4 CCDC149 SULT2B1 MYO1G EIF3D UGT2B4 MATN2 NSMCE3 RP11-226E21.4 TMEM60 RP11-79P5.3 C1orf174 AC004813.1 ANKRD36B SRD5A2
ATL2 RP11-422P24.9 PIDD1 RP11-603K19.1 ST8SIA6 RFC1 CLK4 RP11-33E24.3 VDAC1 NPIPP1 UNC13D RP11-159F24.2 FAM3B SUMF2 SEC14L1 BFAR SLC36A3 AC004158.1 RP11-613M10.9 EVL FAN1 TAF8 RBM25 PPP1R15B AAR2
GATB DYNLT4 MYO9A CATSPER2P1 MAP1LC3BP1 USP32P2 RAD21 RP11-252P18.1 CMB9-22P13.1 SUPT7L VASH1 RP11-244E17.1 AC091633.2 PRDM6 TPTE2P6 GOLGA8IP RP11-81B10.2 ORMDL1 PLEKHH1 LLNLR-285B5.1 ZNF182 TLNRD1 TMPRSS7 SLTM RIC8B

Transcription factor: FOXD4L1 (forkhead box D4 like 1)
